combined oxidative phosphorylation deficiency 5
Xenopus tropicalis, Alliance of Genome Resources disease annotations

A combined oxidative phosphorylation deficiency characterized by severe hypotonia, lactic academia and congenital hyperammonemia that has material basis in homozygous or compound heterozygous mutation in the MRPS22 gene on chromosome 3q23.

Identifier: DOID:0111473
Synonyms: COXPD5; hypotonia with lactic acidemia and hyperammonemia
Parent terms: is a autosomal recessive disease; is a combined oxidative phosphorylation deficiency
Evidence codes: IEA electronic annotation

Associated genes (1):
- mrps22 (mitochondrial ribosomal protein S22): implicated via orthology, IEA based on MRPS22 (Hsa)
